thrombophilia due to HRG deficiency
Mus musculus, Alliance of Genome Resources disease annotations

A thrombophilia characterized by decreased histidine-rich glycoprotein (HRG) plasma levels and a tendency to develop thrombosis that has material basis in heterozygous mutation in HRG on chromosome 3q27.3.

Identifier: DOID:0111903
Synonyms: hereditary thrombophilia due to congenital histidine-rich (poly-L) glycoprotein deficiency; hereditary thrombophilia due to congenital HRG deficiency; HRG-RELATED CONDITION; THPH11; thrombophilia due to elevated histidine-rich glycoprotein; thrombophilia due to histidine-rich glycoprotein deficiency
Parent terms: is a autosomal dominant disease; is a thrombophilia
Evidence codes: IEA electronic annotation

Associated genes (1):
- Hrg (histidine-rich glycoprotein): implicated via orthology, IEA based on HRG (Hsa)
